metalloexopeptidase activity
Macaca mulatta, Gene Ontology annotations

Catalysis of the hydrolysis of a peptide bond not more than three residues from the N- or C-terminus of a polypeptide chain by a mechanism in which water acts as a nucleophile, one or two metal ions hold the water molecule in place, and charged amino acid side chains are ligands for the metal ions.

Identifier: GO:0008235
Parent terms: is a metallopeptidase activity; is a exopeptidase activity
Child terms with annotated genes: metallocarboxypeptidase activity (34); metalloaminopeptidase activity (23); metallodipeptidase activity (10)
Aspect: molecular function
Evidence codes: IBA biological aspect of ancestor; IEA electronic annotation

Genes annotated directly (1):
- METAP2 (methionyl aminopeptidase 2): enables, IBA; IEA

Genes annotated directly: enables, IEA (5):
ERMP1, ERAP1, XPNPEP3, DPP3, PEPD

Further genes annotated to more specific terms (62):
LTA4H, CPA4, XPNPEP1, DNPEP, TRHDE, CPN1, ACE2, LVRN, METAP1D, MME, CPE, ANPEP, LAP3, VASH2, CPB1, CPQ, CPM, NAALAD2, AGBL3, AOPEP, MATCAP1, CPD, MEP1A, DPEP2, MMP14,
CPO, CPA5, LNPEP, ADAM10, CPA3, PRCP, CNDP1, XPNPEP2, NPEPPS, ENPEP, CPA6, MMP16, FOLH1, METAP1, CNDP2, DPEP1, CPZ, AEBP1, RNPEP, VASH1, ERAP2, CPA1, CPA2, AGBL1, DPEP3,
ADAM17, ZC3H13, AGTPBP1, PREP, CPXM2, AGBL5, CPB2, BEND5, AGBL2, ACE, CPXM1, RNPEPL1
